Mixed Oligodendroglioma-Ependymoma
Homo sapiens, DisGeNET, curated associations

UMLS: C0751395
Class: Neoplastic Process

Associated genes (7):
- DTX1 (deltex E3 ubiquitin ligase 1): score 0.30; CTD; 1 papers
- GDNF (glial cell derived neurotrophic factor): score 0.30; CTD; 1 papers
- HES1 (hes family bHLH transcription factor 1): score 0.30; CTD; 1 papers
- IDH1 (isocitrate dehydrogenase (NADP(+)) 1): score 0.30; CTD; 1 papers
- IDH2 (isocitrate dehydrogenase (NADP(+)) 2): score 0.30; CTD; 1 papers
- HEY1 (hes related family bHLH transcription factor with YRPW motif 1): score 0.30; CTD; 1 papers
- GFOD3P (Gfo/Idh/MocA-like oxidoreductase domain containing 3, pseudogene): score 0.30; CTD; 1 papers
